Organism: Homo sapiens
Source: ChEA3 tissue library, breast
Content: genes co-expressed with the factor in samples of this tissue

Co-expressed genes (300):
GCSH, PSMB2, PSMG1, SNU13, TIMM9, RHEB, BRIX1, PRKRA, CSTB, RAB1A, TXN, OLA1, TIMMDC1, COX5A, SMIM20, MED30, BTF3L4, MRPL33, CHRAC1, PSMA5, TIFA, SMNDC1, ZC3H15, COX17, POLE4,
LSM5, UBE2D2, POLR1D, VAPA, MEMO1, CENPA, IFT57, CMAS, COX7A2L, SUMO1, CCDC59, MND1, SNRPG, PFDN2, RANBP1, RPL37, NAA50, MCUB, SELENOF, HDDC2, YRDC, RBM17, CIAO2A, NUFIP1, UBE2L3,
GCLM, GPN1, MTHFD2, PTMA, UFM1, HINT1, DPH5, YBX1, C1D, NTAQ1, RAD1, SEM1, CRIPT, RAC1, COX7B, DNAJC21, TIPRL, TAF13, RPP40, CISD2, NGDN, LSM4, EMC8, RWDD4, UCHL5,
CACYBP, UBA2, DNAJC25, CYRIB, MALSU1, RPA3, CCT4, RWDD1, NIP7, PTS, RPL35A, MIS18A, RP11-49K24.6, AP3S1, TOMM5, PTRHD1, ACP1, PYURF, MTIF2, BCCIP, DUSP12, PSMD14, POMP, CISD1, FTH1,
FARSB, NDUFB6, TSN, RUMY4, UBE2R2, CENPH, PPIA, NFU1, RAP1A, MED21, CNIH1, RP9, TSEN15, CBFB, METTL5, CHMP5, RNF7, MRPL47, EEF1E1, MSRB2, RNASEH1, RPIA, ANAPC10, CWC27, CWC22,
MRPL51, TYW3, GLRX3, C5orf22, TEX30, PNO1, MRPL30, NUTF2, RPL13AP3, EBAG9, SUMO2, MKRN2, WDR43, EIF3J, DNAJC2, KCNK1, SOD1, HNRNPD, MMADHC, MIX23, RP11-886H22.1, FAM220A, RNF39, DARS1, RPL22,
MARCHF5, RPF2, MOB4, BMAL2, SRP72, CCT5, SEPHS1, KARS1, SNRPD3, MRPL19, ARPC2, MZT1, EIF2S2, ANP32B, MTX2, RNF2, SPDYA, SET, BOLA3, HSPE1, GTF2A2, CLCC1, CYB5B, CYCS, COMMD2,
FAM149B1, MRPL3, UBE2I, CSNK2A2, VDAC2, NUDT15, TBCA, SH2D7, DNAJC8, RPF1, LSM6, EIF1AX, RPS25, MED8, POLR2K, RP11-461G12.2, RPL5, PPP2CA, OSTC, UQCRB, ZCRB1, PSMC1, STAMBP, CCNK, DPY30,
RP11-691N7.6, MRPL36, GATC, RMP64, SSB, MRPS15, MRPL57, ENY2, IFRD1, GNG5, DDTL, ASF1A, GTF2F2, CCZ1, PAICSP1, MFF, UCHL3, ZNG1B, RUMY2, RIOK1, PAK1IP1, RRAS2, RPL10AP2, DPH3, VTA1,
TMEM14A, NOAZFP, RAB10, ARL13B, UQCRFS1, ATP5PB, CCNB1IP1, RBM34, RTCA, NCKAP1, POT1, UBE2K, MRPL35, AIMP1, RPL17-C18orf32, RPS15A, SNRPD1, RPS13, CSNK2B, JAGN1, EMG1, CNOT9, CIAPIN1, DAP3, YWHAQ,
CMC2, MYCBP, RAB5IF, RPL31, SNRPE, NIPA2, LL22NC03-80A10.6, UBA52, DBF4, TRAPPC3, CEBPG, COX7C, ATG10, CCNYL1, RPS6, UQCRH, DMAC1, PDAP1, CHAC2, COXFA4, LZIC, EIF5, C15orf61, TMA7, STRN,
MRPL13, PTER, RAD51AP1, CENPW, HCCS, SDHB, CDC26, BLOC1S2, SMIM10L1, TCP1, NOL7, CDCA4, GTF3A, PSMA3, FSCN3, RP11-428J1.2, AVEN, ATP5MG, UTP11, ACTR3, FAM162A, NDUFB4, ANP32E, SNRPB2, PSMA1

Transcription factor: KCMF1 (potassium channel modulatory factor 1)
